# Intravenous leiomyomatosis

Organism: Homo sapiens
Source: Enrichr library Rare Diseases GeneRIF ARCHS4 Predictions
Set type: genes associated with a disease
Resource: https://www.ncbi.nlm.nih.gov/gene/about-generif

Genes (200):
ABCC1, ABL1, ACTN1, ACTN4, ADAM9, ADGRA2, ALCAM, ANKRD52, ANO6, ANXA5, APLP2, ARHGEF17, ASPH, ATP13A3, ATP2B4, BCAR1, BCAR3, BLTP2, BMP1, CALD1, CALR, CALU, CAPN2, CAPNS1, CAST,
CAVIN1, CCN1, CCND1, CD151, CD59, CDC42BPB, CERS2, CHPF2, CKAP4, CLIC4, CLTC, CNOT12, COL12A1, COL16A1, COL5A1, COL6A1, COL6A3, COPG1, CRIM1, CRTAP, CSRP1, CTNNA1, CTNND1, CYFIP1, DAB2,
DAG1, DDR2, DRAM1, EFEMP2, EHD2, EIF4G1, EPAS1, ERGIC1, EVC, EXT1, EXT2, FAM114A1, FAM120A, FBN1, FKBP10, FKBP9, FLII, FLNA, FLNB, FN1, FNDC3B, FOSL2, FRMD6, FSTL1, GALNT2,
GANAB, GAS6, GNG12, GNS, GPR107, HDLBP, HEG1, HEXB, HTRA1, IGFBP4, IL6ST, IRS1, ITGB1, ITGB5, JCAD, KANK2, KDELR2, KIF13A, KIF1C, KIRREL1, LAMB1, LAMB2, LAMC1, LAMP1, LATS2,
LGALS1, LIMA1, LMNA, LMO7, LOXL2, LRP1, LRRC59, LTBP2, MAFK, MAPKAPK2, MARVELD1, MMP14, MRC2, MXRA8, MYH9, MYL9, MYLK, MYO1B, MYO1C, MYO1E, MYOF, NDST1, NECTIN2, NEK7, NFE2L1,
NIBAN2, NID1, NOMO1, NOTCH2, NT5E, NTN4, NUCB1, OSMR, P4HB, PALLD, PALM2AKAP2, PARVA, PDCD1LG2, PDGFRB, PKM, PLOD1, PLXNB2, POFUT2, PTPRK, PVR, PXDC1, PXDN, RAB11FIP5, RAD23B, RHOC,
RRAS, RRBP1, SAMD4A, SDC4, SDF4, SEC61A1, SEPTIN10, SERPINH1, SETD7, SH3PXD2A, SHC1, SLC12A4, SLC39A7, SLC4A2, SMTN, SNX33, SNX9, SPSB1, SQSTM1, STC2, STEAP3, SUPT6H, SURF4, SYDE1, TAGLN,
TBX3, TEAD1, THBS1, THSD4, TIMP2, TM9SF3, TMEM63B, TNFRSF12A, TNS1, TNS3, TPD52L2, TPM4, TRAM1, TRAM2, TRIO, TRIP10, TSPAN4, TUBB6, UBE2Z, VASN, VCL, VEGFC, WDR1, YAP1, ZDHHC5
